Relations of Homo sapiens STARD6 in MSigDB transcription factor motif sets, through Pathway Commons

STARD6 has its expression controlled by AR; MEF2A; MEIS1; PAX4.